# GO0031616 spindle pole centrosome

Organism: Homo sapiens
Source: miEAA, miRWalk GO mature

microRNAs (40):
hsa-miR-92b-3p, hsa-miR-296-3p, hsa-miR-598-3p, hsa-miR-3196, hsa-miR-155-5p, hsa-miR-423-3p, hsa-miR-92b-5p, hsa-miR-652-3p, hsa-miR-25-3p, hsa-miR-138-5p, hsa-let-7b-5p, hsa-miR-100-5p, hsa-miR-744-5p, hsa-miR-23b-3p, hsa-miR-195-5p, hsa-miR-149-5p, hsa-miR-26b-5p, hsa-miR-15b-5p, hsa-miR-125a-5p, hsa-miR-877-5p, hsa-miR-93-5p, hsa-miR-93-3p, hsa-miR-378a-3p, hsa-miR-151a-3p, hsa-miR-99a-5p,
hsa-miR-193b-3p, hsa-miR-421, hsa-miR-125b-5p, hsa-miR-625-5p, hsa-miR-320a-3p, hsa-miR-423-5p, hsa-miR-124-3p, hsa-miR-30a-5p, hsa-miR-181b-5p, hsa-miR-769-5p, hsa-miR-215-5p, hsa-miR-339-5p, hsa-miR-192-5p, hsa-miR-193a-3p, hsa-miR-92a-3p
